Relations of Homo sapiens GDPD1 in curated interaction databases, through Pathway Commons

GDPD1 interacts with A1BG (IntAct/BioGRID) [PMID 26186194, 28514442, 33961781]; A2M (IntAct/BioGRID) [PMID 26186194, 28514442, 33961781]; AHSG (IntAct/BioGRID) [PMID 26186194, 28514442, 33961781]; ALB (IntAct/BioGRID) [PMID 26186194, 28514442, 33961781]; APOA1 (IntAct/BioGRID) [PMID 26186194, 28514442, 33961781]; APOA2 (IntAct/BioGRID) [PMID 26186194, 28514442, 33961781]; APOA4 (IntAct/BioGRID) [PMID 26186194, 28514442, 33961781]; BCAR1 (BioGRID) [PMID 33001583]; C3 (IntAct/BioGRID) [PMID 26186194, 28514442, 33961781]; C4A (IntAct/BioGRID) [PMID 26186194, 28514442, 33961781]; CFB (IntAct/BioGRID) [PMID 26186194, 28514442, 33961781]; COPB2 (BioGRID) [PMID 35271311]; COPE (BioGRID) [PMID 35271311]; CP (IntAct/BioGRID) [PMID 26186194, 28514442, 33961781]; H2AP (BioGRID) [PMID 33961781]; HBA1 (IntAct/BioGRID) [PMID 26186194, 28514442, 33961781]; HBA2 (IntAct/BioGRID) [PMID 26186194, 28514442, 33961781]; HBB (IntAct/BioGRID) [PMID 26186194, 28514442, 33961781]; HBD (IntAct/BioGRID) [PMID 26186194, 28514442, 33961781]; HP (IntAct/BioGRID) [PMID 26186194, 28514442, 33961781]; HPX (IntAct/BioGRID) [PMID 26186194, 28514442, 33961781]; IGHA1 (IntAct) [PMID 28514442]; IGHG1 (IntAct) [PMID 28514442]; IGHG2 (IntAct) [PMID 28514442]; ITIH2 (IntAct/BioGRID) [PMID 26186194, 28514442, 33961781].
GDPD1 interacts with KNG1 (IntAct/BioGRID) [PMID 26186194, 28514442, 33961781]; MAPT (IntAct) [PMID 35063084]; ORM1 (IntAct/BioGRID) [PMID 26186194, 28514442, 33961781]; ORM2 (IntAct/BioGRID) [PMID 26186194, 28514442, 33961781]; PGK2 (BioGRID) [PMID 33961781]; PLAC9 (BioGRID) [PMID 33961781]; PPIA (BioGRID) [PMID 26186194, 28514442]; PPP2R5A (BioGRID) [PMID 26186194, 28514442]; PPP2R5B (BioGRID) [PMID 26186194, 28514442, 33961781]; RNF4 (BioGRID) [PMID 29180619]; SERPINA1 (IntAct/BioGRID) [PMID 26186194, 28514442, 33961781]; SERPINA3 (IntAct/BioGRID) [PMID 26186194, 28514442, 33961781]; TF (IntAct/BioGRID) [PMID 26186194, 28514442, 33961781]; TSPAN5 (IntAct/BioGRID) [PMID 26186194, 28514442, 33961781]; VAPB (BioGRID) [PMID 35271311].